# positive regulation of Ras protein signal transduction

Organism: Xenopus laevis
Source: Gene Ontology annotations
Aspect: biological process
Evidence codes: ISS sequence or structural similarity

Any process that activates or increases the frequency, rate or extent of Ras protein signal transduction.

Genes annotated directly (1):
- shoc2.S (SHOC2 leucine-rich repeat scaffold protein S homeolog): acts upstream of or within, ISS

Identifier: GO:0046579
Synonyms: up regulation of Ras protein signal transduction; up-regulation of Ras protein signal transduction; upregulation of Ras protein signal transduction
Parent terms: is a regulation of Ras protein signal transduction; is a positive regulation of small GTPase mediated signal transduction
Regulates: positively regulates Ras protein signal transduction
